# GO0032508 dna duplex unwinding

Organism: Mus musculus
Source: miEAA, miRWalk GO mature

microRNAs (1):
mmu-miR-140-5p
